POU2F3 (POU class 2 homeobox 3)
Homo sapiens, ChEA3 tissue library, other lower GI

Content: genes co-expressed with the factor in samples of this tissue

Co-expressed genes (300):
RP11-62H7.2, CTD-2384B9.1, DLX3, CCL22, RP11-15G8.1, RP11-345J4.3, TEX14, RBMX2P2, RPL12P16, SAA3P, CYCSP45, AC002984.2, PUDPP2, RPS3AP30, SPDYE7P, RPRML, SPTLC1P5, CTD-2545M3.6, MAJIN, XXBAC-BPG32J3.22, B3GALT1, RP11-421N8.1, GOLGA6D, AANAT, GNB5,
RP11-552E4.3, GRK1, ZNF716, EEF1DP1, SCGB3A1, DDX10P1, RP11-159H3.1, RP11-709A23.2, CTD-2021A8.2, VENTX, EMC3-AS1, C19orf81, MRPS18AP1, NBPF13P, SLC38A12, RP11-347C12.3, CSF2RA, RP11-700P18.2, MTCYBP16, CR1L, IQCN, RP11-173G21.1, ACADL, GGTLC2, RP5-877J2.1,
RP11-452D2.2, ALG1L13P, RP11-67P15.1, B3GNT6, ICAM2, DDX12P, ZYG11A, XXBAC-BPG111L9.8, AMER3, BMS1P9, AARD, DUXAP7, CATSPER2P1, KIF6, FCN3, RPL31P11, SEMA6B, DISP2, AC009487.6, ASPHD2, FUT8, POU4F2, RP11-613M10.9, MIP, FANCD2OS,
NAT16, RP5-994D16.11, LIN52, AICDA, CDKAL1, CCNP, RPL7AP60, TGM3, BMP2KL, RPSAP70, EPO, LRG1, PRRG2, TLR7, FAM110D, TLK2P1, GOLGA6A, AQP5, ARIH2OS, RP11-791G16.2, ZFP91-CNTF, CTD-2651B20.5, C2orf15, MFSD2A, MTRNR2L5,
LILRA4, RP11-114H24.4, NR1I3, SDR42E2, RP11-599B13.9, MTHFD2P1, NBEAP1, AIRIM, BMS1P11, KCNE1, AP000687.1, SHOX, ING1, POPDC1, ZNF273, PMS2P2, TMEM116, H2AC19, RP3-449O17.1, RP11-490K7.4, PMAIP1, C8orf44, QPCTL, RSKR, RASGRP3,
TNFRSF8, LRRC37A7P, OLA1P3, FCAR, TVP23C, MTND2P16, LPO, RP11-122G18.7, ZNF80, RP11-483G21.3, CDC20B, CTC1, CHAF1B, DACT2, RNF125, RP11-347H15.5, BICDL1, CATSPERH, SDAD1P1, MTCO3P13, ADAM1B, PDCL, MAG, PRAMEF1, ASB11,
PBOV1, SH2D5, VN1R2, PPP1R13B, HS3ST1, C6orf118, ADRB2, PRMT9, INO80B-WBP1, GATAD1, ACTRT3, ECD, PROC, CCDC188, ICMT, HOXC11, ABCA7, FBXO48, CARS2, RASA4CP, HMGB1P39, KB-1980E6.2, NOXA1, IGFLR1, MEFV,
UNC93B6, IGDCC3, ADAMTS6, SYNE4, TMPRSS11BNL, SIRT7, MROH8, AC012454.4, TERT, AC073551.1, SYNPO2L, RPL7AP31, TSPAN10, AC112497.1, RASGRP4, PRKN, RP11-188C12.2, H2BC15, PTPN2, ASCL5, MAGIX, ABCC10, RP4-701O16.5, BCDIN3D, CTSLP2,
FAM27E3, PPP1R10, SNX31, TMC6, CXCL16, MTCO3P12, DNAAF8, RP11-872D17.8, AS3MT, RP11-12J10.3, PCBD2, RNF215, FBXL18, STAG3L2, COX19, FAM186A, ESR2, ANKS3, NPFFR1, MTHFD2L, EPS8L1, PRR19, TUBD1, KDM2B, RP11-360D2.2,
GADD45B, GAPDHP72, HINFP, RP11-443P15.2, TLCD2, BCRP7, SPATA2, LRRC8E, PRKCG, STX17, C8orf34, PCDHA9, NECTIN4, OOEP, SLC27A5, TNIP3, NME7, H2BC8, TAF1L, TMEM145, EIF1AY, KLHL32, C12orf43, DOCK8-AS1, LCA5L,
RNPC3, ZNF821, SLC25A30, AC243687.1, BORCS5, SFT2D3, SNX22, DMKN, CHST4, CD300LG, F8A2, RPL17-C18orf32, RP11-886H22.1, PRR22, ADARB2, PLIN5, MYCBPAP, LA16C-431H6.6, IHO1, GTF2IP20, SEMA4F, RP11-365F18.3, CEACAM8, KCNJ2, RP11-1134I14.2,
MTDH, IER3, LURAP1, CITED4, NOL3, ARHGAP39, RP5-1187M17.10, ZNF490, FBXL8, HMGN1P38, SYT12, ARHGEF39, BICDL2, OPN3, FBXL16, SPP2, SLC25A42, TMEM156, RP11-113D6.10, RP11-229P13.2, AGBL2, PTGR2, RPL35P4, MAML3, AP000568.2
